# GGUCUGU

Organism: Homo sapiens
Source: miEAA, miRBase Seed family mature

microRNAs (2):
hsa-miR-6753-3p, hsa-miR-7107-3p
